Organism: Mus musculus
Source: Enrichr library MGI Mammalian Phenotype Level 4 2024
Set type: genes associated with a phenotype
Resource: http://www.informatics.jax.org/

Genes (14):
- Bscl2 (BSCL2 lipid droplet biogenesis associated, seipin)
- Gcgr (glucagon receptor)
- Gnas (GNAS complex locus)
- Id2 (inhibitor of DNA binding 2)
- Lpin1 (lipin 1)
- Npr3 (natriuretic peptide receptor 3)
- Nr1h4 (nuclear receptor subfamily 1, group H, member 4)
- Plin1 (perilipin 1)
- Ppard (peroxisome proliferator activator receptor delta)
- Ptpn1 (protein tyrosine phosphatase, non-receptor type 1)
- Rbl1 (RB transcriptional corepressor like 1)
- Rps6kb1 (ribosomal protein S6 kinase B1)
- Rps9 (ribosomal protein S9)
- Taf7l (TATA-box binding protein associated factor 7 like)

Gene list: Decreased Interscapular Fat Pad Weight MP:0009295
